Organism: Homo sapiens
Source: Enrichr library PFOCR Pathways 2023
Set type: genes read from a pathway figure of a published paper
Resource: https://pfocr.wikipathways.org/

Genes (11):
ADM, CLU, DUSP2, GNAL, GYPC, NAMPT, OSM, PRL, RAN, SLPI, SYT2

Set: PMC7282166 F1
Study: PMC7282166
